microRNA set: eIF5A regulation in response to inhibition of the nuclear export system
Species: Homo sapiens
Database: miEAA, miRPathDB WikiPathways mature

microRNAs (1):
hsa-miR-491-5p
